# intracellular cAMP-activated cation channel activity involved in regulation of presynaptic membrane potential

Organism: Homo sapiens
Source: SynGO expert annotations, shown on human orthologs

Genes annotated directly (1):
- HCN1 (hyperpolarization activated cyclic nucleotide gated potassium channel 1): (Intact tissue, Genetic transformation, Antagonist / agonist, Whole-cell patch clamp) PMID 21358644

Identifier: GO:0140232
Parent terms: under regulation of presynaptic membrane potential
